retinitis pigmentosa 87
Drosophila melanogaster, Alliance of Genome Resources disease annotations

A retinitis pigmentosa characterized by slowly progressive visual disturbance and extensive choroid/retinal atrophy that has material basis in heterozygous mutation in the RPE65 gene on chromosome 1p31.3.

Identifier: DOID:0112144
Synonyms: retinitis pigmentosa 87 with choroidal involvement; RP87
Parent terms: is a autosomal dominant disease; is a retinitis pigmentosa
Evidence codes: IEA electronic annotation

Associated genes (1):
- ninaB (neither inactivation nor afterpotential B): implicated via orthology, IEA based on RPE65 (Hsa)
